Disease: Delayed Emergence from Anesthesia
Species: Homo sapiens
Database: Rat Genome Database disease ontology annotations
Description: Abnormally slow pace of regaining CONSCIOUSNESS after general anesthesia (ANESTHESIA, GENERAL) usually given during surgical procedures. This condition is characterized by persistent somnolence.
Identifier: DOID:9008456
Synonyms: Delayed Awakening from Anesthesia; Delayed Recovery from Anesthesia; Delayed Regaining of Consciousness; Delayed Return of Consciousness; Post-Anesthesia Delayed Awakening; Post-Anesthesia Delayed Awakenings
Parent terms: is a Postoperative Complications
Evidence codes: EXP inferred from experiment

Genes annotated directly (2):
- BTBD1 (BTB domain containing 1): EXP from CTD PMID:16115977
- ZFAND6 (zinc finger AN1-type containing 6): EXP from CTD PMID:16115977
